Organism: Homo sapiens
Source: CellMarker 2.0
Tissue: Bronchiole
Condition: normal

Marker genes (4):
- collagen I: experiment (PMID 33106471)
- fibronectin: experiment (PMID 33106471)
- N-cadherin: experiment (PMID 33106471)
- vimentin: experiment (PMID 33106471)

Cell type: Mesenchymal cell, Bronchiole
Cell Ontology: CL:0008019
Papers: Mutant CFTR Drives TWIST1 mediated epithelial–mesenchymal transition. Cell death & disease 2020 (PMID 33106471)
